Disease: aplasia cutis-enamel dysplasia syndrome
Species: Homo sapiens
Database: Rat Genome Database disease ontology annotations
Description: A syndrome characterized by localized scalp aplasia, dental enamel anomalies, and a relatively mild neurodevelopmental disorder that has material basis in heterozygous mutation in the FOSL2 gene on chromosome 2p23.
Identifier: DOID:0070843
Synonyms: ACED
Parent terms: is a autosomal dominant disease; is a ectodermal dysplasia; is a Neurodevelopmental Disorders
Evidence codes: IAGP association of genotype and phenotype

Genes annotated directly (1):
- FOSL2 (FOS like 2, AP-1 transcription factor subunit): IAGP from ClinVar; IAGP from OMIM; IAGP from ClinVar PMID:25741868
